organelle envelope
Mus musculus, Gene Ontology annotations

A double membrane structure enclosing an organelle, including two lipid bilayers and the region between them. In some cases, an organelle envelope may have more than two membranes.

Identifier: GO:0031967
Parent terms: is a cellular anatomical structure; part of membrane-bounded organelle; part of intracellular organelle
Child terms with annotated genes: nuclear envelope (553); mitochondrial envelope (895); organelle inner membrane (622); organelle outer membrane (253); organelle envelope lumen (110)
Aspect: cellular component
Further genes annotated only to more specific terms: 1411
Evidence codes: IEA electronic annotation

Genes annotated directly (1):
- Vrk2 (vaccinia related kinase 2): located in, IEA
